Organism: Homo sapiens
Source: Enrichr library Reactome 2022
Set type: genes taking part in a curated pathway
Resource: https://reactome.org/download-data

Genes (17):
- AMER1 (APC membrane recruitment protein 1)
- AXIN1 (axin 1)
- CSNK1A1 (casein kinase 1 alpha 1)
- CTNNB1 (catenin beta 1)
- FRAT1 (FRAT regulator of Wnt signaling pathway 1)
- FRAT2 (FRAT regulator of Wnt signaling pathway 2)
- GSK3B (glycogen synthase kinase 3 beta)
- PPP2CA (protein phosphatase 2 catalytic subunit alpha)
- PPP2CB (protein phosphatase 2 catalytic subunit beta)
- PPP2R1A (protein phosphatase 2 scaffold subunit Aalpha)
- PPP2R1B (protein phosphatase 2 scaffold subunit Abeta)
- PPP2R5A (protein phosphatase 2 regulatory subunit B'alpha)
- PPP2R5B (protein phosphatase 2 regulatory subunit B'beta)
- PPP2R5C (protein phosphatase 2 regulatory subunit B'gamma)
- PPP2R5D (protein phosphatase 2 regulatory subunit B'delta)
- PPP2R5E (protein phosphatase 2 regulatory subunit B'epsilon)
- PROC (protein C, inactivator of coagulation factors Va and VIIIa)

Set: Beta-catenin Phosphorylation Cascade R-HSA-196299
